# ventricular cardiac myofibril assembly

Organism: Rattus norvegicus
Source: Gene Ontology annotations
Aspect: biological process
Evidence codes: IEA electronic annotation; ISO sequence orthology

The process whose specific outcome is the progression of the ventricular cardiac myofibril over time, from its formation to the mature structure. A cardiac myofibril is a myofibril specific to cardiac muscle cells.

Genes annotated directly (2):
- Nkx2-5 (NK2 homeobox 5): acts upstream of or within, ISO
- Prox1 (prospero homeobox 1): involved in, IEA; ISO

Identifier: GO:0055005
Synonyms: ventricular heart myofibril development
Parent terms: is a cardiac myofibril assembly; part of ventricular cardiac muscle cell development
